Organism: Homo sapiens
Source: Enrichr library PFOCR Pathways 2023
Set type: genes read from a pathway figure of a published paper
Resource: https://pfocr.wikipathways.org/

Genes (14):
- BRAF (B-Raf proto-oncogene, serine/threonine kinase)
- EGF (epidermal growth factor)
- EGFR (epidermal growth factor receptor)
- HRAS (HRas proto-oncogene, GTPase)
- KRAS (KRas proto-oncogene, GTPase)
- MMUT (methylmalonyl-CoA mutase)
- MTOR (mechanistic target of rapamycin kinase)
- NRAS (NRAS proto-oncogene, GTPase)
- PDK1 (pyruvate dehydrogenase kinase 1)
- PIGF (phosphatidylinositol glycan anchor biosynthesis class F)
- PLP2 (proteolipid protein 2)
- PTEN (phosphatase and tensin homolog)
- TFG (trafficking from ER to golgi regulator)
- VEGFB (vascular endothelial growth factor B)

Gene set: PMC7353017 F1
Study: PMC7353017
